PMC6279243 F5
Homo sapiens, Enrichr library PFOCR Pathways 2023

Study: PMC6279243
Set type: genes read from a pathway figure of a published paper
Resource: https://pfocr.wikipathways.org/

Genes (11):
CCND2, FGFR1, FGFR4, FOXO4, FRS2, GRB2, INPP5A, IRS1, NOS3, PIK3R1, PTEN
